# external side of plasma membrane

Organism: Homo sapiens
Source: miEAA, miRPathDB GO Cellular component mature

microRNAs (3):
- hsa-miR-29b-3p
- hsa-miR-335-5p
- hsa-miR-4787-5p
